Organism: Xenopus tropicalis
Source: Alliance of Genome Resources disease annotations
Evidence codes: IEA electronic annotation

Associated genes (1):
- dpm1 (dolichyl-phosphate mannosyltransferase polypeptide 1, catalytic subunit): implicated via orthology, IEA based on DPM1 (Hsa)

Disease: congenital disorder of glycosylation Ie
A congenital disorder of glycosylation I that is characterized by psychomotor delay, seizures, hypotonia, facial dysmorphism and microcephaly and has material basis in homozygous or compound heterozygous mutation in the DPM1 gene on chromosome 20q13.
Identifier: DOID:0080557
Synonyms: CDG1E; CDG Ie; CDGIe; congenital disorder of glycosylation 1e; congenital disorder of glycosylation type 1E; congenital disorder of glycosylation, type IE
Parent terms: is a congenital disorder of glycosylation type I; is a autosomal recessive disease
